AP3B1 (Homo sapiens): relations recorded in curated interaction databases

AP3B1 interacts with AATK (IntAct/BioGRID) [PMID 35384245]; AGO3 (IntAct/BioGRID) [PMID 26186194, 28514442, 33961781]; AGR2 (BioGRID) [PMID 30575818]; ALS2 (IntAct) [PMID 32814053]; ANK3 (IntAct/DIP) [PMID 19934039]; AP3D1 (BioGRID) [PMID 15469849, 22863883, 22939629, 26344197, 35831314]; AP3M1 (IntAct/BioGRID) [PMID 22863883, 26344197, 28514442, 33961781, 35831314]; AP3M2 (IntAct/BioGRID) [PMID 28514442, 33961781, 35831314]; AP3S1 (IntAct/BioGRID) [PMID 22863883, 22939629, 26344197, 28514442, 33961781, 35831314]; AP3S2 (BioGRID/HPRD) [PMID 9182526]; ARF1 (BioGRID/HPRD) [PMID 11926829, 15469849]; ARF3 (BioGRID) [PMID 35844135]; ARF5 (BioGRID) [PMID 11926829, 35844135]; ARF6 (BioGRID/HPRD) [PMID 11926829, 35844135]; ARHGAP24 (BioGRID) [PMID 36168627]; ARHGEF1 (BioGRID) [PMID 35831314]; ARHGEF2 (BioGRID) [PMID 35831314]; ARR3 (HPRD) [PMID 11877451]; ARRB1 (IntAct/BioGRID) [PMID 17353931]; ARRB2 (IntAct/BioGRID) [PMID 17353931]; ATG9A (BioGRID) [PMID 34369648]; ATM (BioGRID) [PMID 10608806]; ATR (BioGRID) [PMID 10608806]; ATRX (IntAct/BioGRID) [PMID 27173435]; BAG6 (IntAct) [PMID 32814053].
AP3B1 interacts with BAP1 (BioGRID) [PMID 35446349]; BIRC3 (BioGRID) [PMID 30948266]; BMX (IntAct/BioGRID) [PMID 31980649]; BRD9 (BioGRID) [PMID 30554943]; BTRC (BioGRID) [PMID 36199071]; BUB1 (DIP/HPRD) [PMID 12419313]; BUB1B (DIP/HPRD) [PMID 12419313]; C9orf78 (BioGRID) [PMID 35241646]; CAMKV (IntAct/BioGRID) [PMID 28514442, 32707033, 33961781]; CAPZA1 (BioGRID) [PMID 35831314]; CAPZB (BioGRID) [PMID 35831314]; CCDC154 (IntAct/BioGRID) [PMID 27173435]; CCNF (BioGRID) [PMID 36114006]; CD274 (BioGRID) [PMID 36376293]; CDC73 (BioGRID) [PMID 26344197]; CDK11A (BioGRID) [PMID 26344197]; CENPJ (IntAct/BioGRID) [PMID 26638075]; CFTR (IntAct) [PMID 36012204]; CGAS (BioGRID) [PMID 30471916]; CHD8 (BioGRID) [PMID 35831314]; CLTA (BioGRID) [PMID 34079125]; CLTB (BioGRID) [PMID 34079125]; CLTC (BioGRID/HPRD) [PMID 9545220, 35831314]; COG3 (BioGRID) [PMID 22863883]; CREB3 (BioGRID) [PMID 26186194, 33961781].
AP3B1 interacts with CREB3L1 (IntAct/BioGRID) [PMID 28514442, 33961781]; CREB3L3 (BioGRID) [PMID 33961781]; CSNK1A1 (HPRD) [PMID 12062430]; CT45A5 (BioGRID) [PMID 33961781]; CUL4A (BioGRID) [PMID 32235678]; DDX20 (IntAct/BioGRID) [PMID 27173435]; DLG3 (IntAct/BioGRID) [PMID 26496610]; DNAJC5 (BioGRID) [PMID 33957083]; DNALI1 (IntAct) [PMID 32814053]; DOCK7 (BioGRID) [PMID 35831314]; DTNBP1 (IntAct/BioGRID) [PMID 26186194, 28514442, 33961781]; DUSP14 (IntAct/BioGRID) [PMID 27880917]; DUSP28 (BioGRID) [PMID 28675297]; DYRK1A (BioGRID) [PMID 31024071]; EAF1 (IntAct/BioGRID) [PMID 27173435]; EDA (IntAct/BioGRID) [PMID 26186194, 28514442, 33961781]; EFTUD2 (BioGRID) [PMID 28515276]; EIF2AK1 (IntAct/BioGRID) [PMID 27173435]; EP300 (BioGRID) [PMID 33742100]; EPB41L1 (BioGRID) [PMID 33961781]; EPB41L2 (IntAct/BioGRID) [PMID 28514442, 33961781]; EPB41L3 (IntAct/BioGRID) [PMID 24366813, 33961781]; EPB41L5 (IntAct/BioGRID) [PMID 28514442]; ERMAP (IntAct/BioGRID) [PMID 28514442, 33961781]; ESR1 (IntAct/BioGRID) [PMID 31527615].
AP3B1 interacts with ESR2 (BioGRID) [PMID 29509190]; FAM20C (BioGRID) [PMID 32149426]; FAM9A (IntAct/BioGRID) [PMID 26186194, 28514442, 33961781]; FBXO32 (BioGRID) [PMID 33462405]; FGF8 (IntAct/BioGRID) [PMID 28514442, 33961781]; FGFBP1 (BioGRID) [PMID 33961781]; FGFRL1 (BioGRID) [PMID 33961781]; FKBP15 (BioGRID) [PMID 35831314]; FLT1 (IntAct/BioGRID) [PMID 35384245]; FRMD6 (IntAct) [PMID 28514442]; GKAP1 (BioGRID) [PMID 26871637]; GRK5 (BioGRID) [PMID 22952844]; H2AC4 (BioGRID) [PMID 27248496]; H2AC8 (BioGRID) [PMID 27248496]; H4C1 (BioGRID) [PMID 27248496]; H4C11 (BioGRID) [PMID 27248496]; H4C12 (BioGRID) [PMID 27248496]; H4C13 (BioGRID) [PMID 27248496]; H4C14 (BioGRID) [PMID 27248496]; H4C15 (BioGRID) [PMID 27248496]; H4C16 (BioGRID) [PMID 27248496]; H4C2 (BioGRID) [PMID 27248496]; H4C3 (BioGRID) [PMID 27248496]; H4C4 (BioGRID) [PMID 27248496]; H4C5 (BioGRID) [PMID 27248496].
AP3B1 interacts with H4C6 (BioGRID) [PMID 27248496]; H4C8 (BioGRID) [PMID 27248496]; H4C9 (BioGRID) [PMID 27248496]; HDAC4 (BioGRID) [PMID 27684187]; HDLBP (BioGRID) [PMID 36244648]; HNF4A (BIND) [PMID 14988562]; HSPA8 (BioGRID) [PMID 33961781]; HTT (IntAct) [PMID 32814053]; JMJD6 (BioGRID) [PMID 26344197]; JUN (IntAct) [PMID 25609649]; KDM4B (BioGRID) [PMID 33961781]; KIF14 (BioGRID) [PMID 31586073]; KIF3A (IntAct/DIP) [PMID 19934039]; KRT8 (IntAct/BioGRID) [PMID 30021884]; LAMP1 (IntAct/BioGRID) [PMID 29568061]; LAMTOR1 (BioGRID) [PMID 34079125]; LARP7 (BioGRID) [PMID 29845934]; LMBR1L (BioGRID) [PMID 31073040]; LRRK2 (IntAct) [PMID 24725412, 27424887, 31046837]; LRRTM4 (BioGRID) [PMID 33961781]; LRSAM1 (BioGRID) [PMID 25380047]; MAP4K2 (BioGRID) [PMID 32640226]; MAP4K4 (BioGRID) [PMID 32640226]; MCM3 (IntAct/BioGRID) [PMID 27173435]; MFAP1 (IntAct/BioGRID) [PMID 27173435].
AP3B1 interacts with MINK1 (BioGRID) [PMID 32640226]; MRPL42 (BioGRID) [PMID 33961781]; NAF1 (IntAct/BioGRID) [PMID 27173435]; NEDD4 (BioGRID) [PMID 35831314]; NFKBIL1 (BioGRID) [PMID 33961781]; NHLH2 (BioGRID) [PMID 33961781]; NLRP3 (IntAct/BioGRID) [PMID 26496610]; NOLC1 (IntAct/BioGRID) [PMID 27173435]; NR2C2 (BioGRID) [PMID 30463901]; NR3C1 (BioGRID) [PMID 31182584]; NTRK1 (BioGRID) [PMID 25921289]; OPTN (IntAct) [PMID 32814053]; PAF1 (BioGRID) [PMID 35831314]; PELP1 (BioGRID) [PMID 26344197]; PES1 (IntAct/BioGRID) [PMID 28514442, 33961781]; PIP4K2A (IntAct/BioGRID) [PMID 28514442, 33961781]; PIP4K2C (BioGRID) [PMID 33961781]; PLCD3 (BioGRID) [PMID 33961781]; PLD1 (BioGRID) [PMID 35007762]; PLEKHA4 (BioGRID) [PMID 31091453]; PLEKHJ1 (BioGRID) [PMID 33961781]; PNMA8A (BioGRID) [PMID 33961781]; POLD1 (IntAct/BioGRID) [PMID 27173435]; PRKN (BioGRID) [PMID 35256949, 35509820]; PRPF38A (IntAct/BioGRID) [PMID 27173435].
AP3B1 interacts with PTBP3 (IntAct) [PMID 22575643]; PTGER3 (BioGRID) [PMID 26186194]; RAD18 (BioGRID) [PMID 27377895]; RAF1 (BioGRID) [PMID 36244648]; RBBP8 (BioGRID) [PMID 31636387]; RBM14 (IntAct/BioGRID) [PMID 27173435]; RYBP (IntAct/BioGRID) [PMID 34316702]; SEC62 (BioGRID) [PMID 33961781]; SEPTIN7 (BioGRID) [PMID 25380047]; SKA3 (IntAct/BioGRID) [PMID 26496610]; SLC30A3 (BioGRID/HPRD) [PMID 14657250]; SLFN11 (BioGRID) [PMID 33863777]; SLX4 (BioGRID) [PMID 37071664]; SNCA (IntAct/BioGRID) [PMID 32814053, 36634849]; SNW1 (IntAct/BioGRID) [PMID 20467437]; SNX11 (BioGRID) [PMID 26186194]; STAU1 (BioGRID) [PMID 36232890]; STIP1 (BioGRID) [PMID 33239621]; STYK1 (IntAct/BioGRID) [PMID 35384245]; SYT2 (BioGRID) [PMID 33961781]; SYVN1 (BioGRID) [PMID 32614325]; TBC1D32 (BioGRID) [PMID 32060556]; TFPI2 (BioGRID) [PMID 33961781]; TGOLN2 (IntAct/BioGRID) [PMID 29568061]; TIPARP (BioGRID) [PMID 35439318].
AP3B1 interacts with TMEM63A (IntAct/BioGRID) [PMID 28514442, 33961781]; TP53 (BioGRID) [PMID 32807901]; TPCN2 (IntAct/BioGRID) [PMID 28514442, 33961781]; TPTE2 (BioGRID) [PMID 28675297]; TRIM25 (BioGRID) [PMID 29117863]; TRIM28 (BioGRID) [PMID 29955894]; TRIM67 (BioGRID) [PMID 36215168]; UBE2O (BioGRID) [PMID 36273042]; UTP23 (BioGRID) [PMID 33961781]; VASN (IntAct/BioGRID) [PMID 28514442, 33961781]; VIRMA (BioGRID) [PMID 29395067]; VTI1B (IntAct/BioGRID) [PMID 26186194, 28514442, 33961781]; WASHC2A (BioGRID) [PMID 35831314]; WASHC4 (BioGRID) [PMID 35831314]; WASHC5 (BioGRID) [PMID 35831314]; WDR76 (BioGRID) [PMID 27248496]; WIF1 (BioGRID) [PMID 33961781]; XPO1 (BioGRID) [PMID 26673895]; YIPF4 (BioGRID) [PMID 35831314]; YWHAZ (IntAct/BioGRID) [PMID 26496610]; ZNF460 (BioGRID) [PMID 33961781]; ZNRF4 (BioGRID) [PMID 32614325]; ZRANB1 (BioGRID) [PMID 35944360].
AP3B1 is in a complex with AP3B2 (CORUM) [PMID 9151686, 16837549]; AP3D1 (IntAct/CORUM) [PMID 9151686, 10611976, 14681455, 16837549, 19497727, 23247405]; AP3M1 (IntAct/CORUM) [PMID 9151686, 10611976, 14681455, 16837549, 19497727, 23247405]; AP3M2 (CORUM) [PMID 9151686, 16837549]; AP3S1 (IntAct/CORUM) [PMID 9151686, 10611976, 14681455, 16837549, 19497727, 23247405]; AP3S2 (IntAct/CORUM) [PMID 9151686, 10611976, 14681455, 16837549, 19497727, 23247405]; ARHGEF1 (CORUM) [PMID 23676666]; ARHGEF2 (CORUM) [PMID 23676666]; BLOC1S1 (CORUM) [PMID 16837549]; BLOC1S2 (CORUM) [PMID 16837549]; BLOC1S3 (CORUM) [PMID 16837549]; BLOC1S4 (CORUM) [PMID 16837549]; BLOC1S5 (CORUM) [PMID 16837549]; BLOC1S6 (CORUM) [PMID 16837549]; CAPZA1 (CORUM) [PMID 23676666]; CAPZB (CORUM) [PMID 23676666]; CLTC (CORUM) [PMID 23676666]; DNM2 (CORUM) [PMID 23676666]; DOCK7 (CORUM) [PMID 23676666]; DTNBP1 (CORUM) [PMID 16837549]; FKBP15 (CORUM) [PMID 23676666]; NEDD4 (CORUM) [PMID 23676666]; PI4K2A (CORUM) [PMID 23676666]; SNAPIN (CORUM) [PMID 16837549]; WASHC2A (CORUM) [PMID 23676666].
AP3B1 is in a complex with WASHC4 (CORUM) [PMID 23676666]; WASHC5 (CORUM) [PMID 23676666].